Organism: Rattus norvegicus
Source: Rat Genome Database disease ontology annotations
Evidence codes: ISO sequence orthology

Genes annotated directly (1):
- Prg4 (proteoglycan 4): ISO from OMIM; ISO from CTD PMID:10545950; ISO from ClinVar PMID:21565623

Disease: camptodactyly-arthropathy-coxa vara-pericarditis syndrome
A syndrome that is characterized by congenital or early-onset camptodactyly, noninflammatory arthropathy with synovial hyperplasia and in some patients progressive coxa vara deformity, and/or noninflammatory pericardial or pleural effusion that has material basis in autosomal recessive inheritance of homozygous mutation in the proteoglycan 4 gene (PRG4) on chromosome 1q31.
Identifier: DOID:0090127
Synonyms: arthropathy camptodactyly syndrome; CACP; CACP syndrome; camptodactyly arthropathy pericarditis syndrome; CAP syndrome; congenital familial hypertrophic synovitis
Parent terms: is a autosomal recessive disease; is a neurogenic arthropathy; is a syndrome; is a synovitis; is a Congenital Hand Deformities; is a Coxa Vara
